Organism: Homo sapiens
Source: GTRD 20.06 (part 7 of 9)
Method: at least one ChIP-seq meta-cluster of the factor in the promoter, -1000 to +100 bp from the transcription start site

Bound genes, continued:
AMN1, TSSK6, METTL22, BMS1, RPL35A, TSEN2, RNU6-803P, SUMF2, ITPKA, DMRTA2, AP001189.3, CCDC138, DCAF7, FA2H, IGLV3-25, MIR548F1, ENSG00000262660, NKAIN3, IRS1, HRH2, SEC61B, AC108673.3, ENSG00000269646, TMEM158, TSFM,
LOC124904498, SIRT7, PIGC, AC011374.2, RNF121, QTGAL, SORCS2, VEZT, SMAD5, ENSG00000184220, SMAD3, TRABD, ENSG00000227028, IFI27L1, PLS3, WEE2, TBX6, AC004852.2, RECQL4, ARHGAP19, ENSG00000150526, RNU6-380P, AC005479.2, AL731533.1, GATA1,
ICA1L, ITGB8, FGL1, PPA1, ACSL4, PLSCR3, ENSG00000283196, FLT4, SPC25, ENSG00000262560, CRY2, AC011498.1, STRIP1, ELF3, RSPH3, TRPC3, GRK6, HNRNPA0, PLAGL2, RNU7-67P, ENSG00000239556, SLC30A9, HNRNPUL1, NFKB2, CDCA7L,
DBP, USP11, ENSG00000233025, RNF26, ENSG00000169093, VPS37C, RPL38, ZNF451, SNX18, KRT8P5, EXPH5, COX6CP12, SLC6A6, MIR4522, ENSG00000254086, RNU4ATAC, CEBPA-DT, ZNF337, TRIM62, ENSG00000250115, ENSG00000265982, MTHFD1L, ISOC2, ENSG00000237054, STK38L,
CENPN, ASB9, ENSG00000283620, R3HCC1, ENSG00000145391, NUP93, KPNA7, RNU6-218P, UBXN6, SLC25A1, ADD1, AC005696.1, AL359636.2, DBX2, HMCES, CAAP1, PKN2, ENSG00000226580, SOCS1, AC026691.1, PRKCZ, AC087222.1, AL161756.1, ENSG00000230372, LOC124903567,
AC010336.3, HAS2-AS1, LSP1P4, RNU6ATAC4P, S1PR5, MAPRE3-AS1, STK17B, COX20, RP2, ABCA1, LAMB2, ENSG00000281620, YAF2, FRAS1, WDR54, EGLN1, SLC8A3, AC007405.3, ENSG00000231700, LINC02395, CRTC2, TRIM8, ENSG00000278987, MIR4435-2HG, LINC02436,
RARRES2, RPL18AP9, WDR3, SINHCAF, ENSG00000225806, MASCRNA, LTO1, PPP1R1C, DDX10, AC068790.3, NCOA1, PPARGC1A, ENSG00000171570, AP1S1, BRMS1L, MAEL, CCDC71, HOXA7, EZH2, ENSG00000213046, GGPS1, PGCKA1, MLYCD, ATRN, PPAN,
ZNF596, DHX35, CLK4, LINC00301, CDC14A, NDUFC2-KCTD14, RIC8B, APOBEC3H, CNTNAP2, MPST, ISYNA1P1, GZF1, ENSG00000270243, EED, TRPM6, AP000347.2, PDGFRB, PRLHR, ACOX1, AGTPBP1, ENSG00000158747, BRD8, FXYD3, UST, NTN4,
ANXA2R-AS1, BSCL2, ENSG00000237530, UBL5, ZFAND1, NAA30, LINC02025, RN7SL322P, AC009229.2, SPG21, CKLF, AC008738.6, CCT6P1, SNCA, ROPN1L, MIR545, ZNF287, AL589986.1, ENSG00000279991, LACTB, ENSG00000248161, RNVU1-31, WDR59, BAZ1B, TOR1AIP2,
CA11, ZUP1, ANO6, KIF5C, RN7SKP231, PPP1R14B, PPDPFL, UBQLN2, ENSG00000227702, MTNR1A, HHIP-AS1, TPST1, RTKN2, AC007100.1, PHF1, BRD10, CIAO3, AC048387.1, RN7SKP192, AKR1A1, JAKMIP2, ENSG00000272994, NOP53-AS1, HUS1, UPF1,
AC104461.1, ENSG00000177822, PSMA3, WNT10A, AC021979.2, HSPA8, SAP130, ICE2, ARL14EP-DT, ENSG00000230457, AATBC, LRP4-AS1, PTDSS1, MYEF2, FRMD6, ZNF674, LOC101929698, RN7SL383P, SF3B6, SYPL1, ENSG00000251279, RNA5SP44, ZSCAN31, MICF, B3GNT8,
ENSG00000253102, CRISPLD2, RPL23AP80, KLF11, DDR1, MXRA8, BNC1, ENSG00000215838, AL662791.1, ADAMTS9-AS1, CZIB-DT, TFPI, FBXL14, NT5C1A, RAB24, MIR4715, ZPLD2P, CHTOP, AC133552.5, ENSG00000229666, PEDS1-UBE2V1, DCAF8-DT, IL5, ZNF853, CABLES2,
SLC9A6, APLP2, SARS1, ENSG00000238018, RN7SL621P, ZEB2-AS1, ENSG00000260861, MIR6753, IGHJ3, CLDN10, INSYN2B, ENSG00000224993, ENSG00000244513, KLHL3, UBE4B, ENSG00000230030, AC005972.1, ENSG00000249673, SLA, LOC100421402, ENSG00000237319, MIR4276, MYH15, LOC390332, RNY1,
PGP, AC025154.1, ENSG00000231916, OR5H1, WDR77, SYNJ2, SEPTIN1, LINC01806, COX6B2, ENSG00000272053, ENO1, ENSG00000242162, LINC00917, ENSG00000231160, ENSG00000283151, POLR2E, EFNB1, LRRC4C, ENSG00000225063, LRP11-AS1, AC074050.2, WDR25, ENSG00000253882, ASPHD2, TEAD4,
CBR4, AKR1C1, MTCH2, ENSG00000244036, AL451069.2, ZNF778, FSIP2, PPP1R1B, CORO1B, IGKV3-20, CECR3, CALML4, U62317.3, VWC2, ENSG00000236352, ID2-AS1, ENSG00000235410, AL133342.1, ANKRD23, DISP2, FGF12-AS3, AL603839.2, THAP8, ENSG00000242365, AP002892.2,
RNF214, DDX23, EFL1, ENSG00000179362, ENSG00000223558, RBBP6, SLC66A3, TRIML2, MCM6, ZNF665, ENSG00000260778, BTG1, MLX, H3C6, PCBP2, IGHV3-65, TFCP2L1, FLOT1, CFAP52, ENSG00000234406, TMEM220, ENSG00000249359, ENSG00000229016, SCRT1, LINC02499,
AL136141.1, SEMA3D, MIR4779, ENSG00000260285, WDR90, CNOT10, RALGPS1, RPS6KB2, RXYLT1, DBNL, PLEC, BBS1, LINC02684, DHRS13, WIPF2, ENSG00000258655, POLR2J3-UPK3BL2, MIR378E, FADS6, PRKCH-AS1, TWF2-DT, ALG12, RNU6-358P, DCLRE1C, MND1,
LIPT2, AC092336.1, SIGLEC15, ARL5A, TMX2-CTNND1, MMS19, LMAN2L, LAMA3, DDX47, FAM161A, RSAD1, SPR, CFAP73, ATP10D, MZT2A, AC092574.2, GMPS, RNU7-48P, LINC-ROR, RFPL2, ZNG1E, LOC124906345, ENSG00000268364, ARID4B, ARRDC1-AS1,
SHLD1, CDC37, PDE3B, M1AP, TMEM30A-DT, MAPK9-DT, AL023653.1, ENSG00000224943, ASGR2, EIF3I, HNRNPA1P45, TEX36, LOC124904048, ZNF747-DT, AL359636.1, DPY19L2P5, RHBDD1, BX322234.2, AL357054.4, A2M, MET, PABPC5-AS1, GNG5, AL358933.1, UBQLN4,
SLC35F2, ENSG00000277957, ARPC4, ENSG00000271013, MGA, GEN1, LMO3, ENSG00000264187, KCTD6, IRAG1-AS1, LGR6, METTL21A, C2orf72, EPHA4, AL023693.1, SCN4A, ZNF184, AC009102.1, CWC25, MCF2L2P1, NDUFA10, SMPD1, GJD3, TMEM254, NHSL3,
ENSG00000254027, TUBB8P1, IRX2, CCL22, MED26, MIR6499, CACNA1G, AGGF1, PRODHLP, CCDC57, TTC39A, SH2D3C, MIR1225, ENSG00000226038, ENSG00000268157, AC010999.1, C6orf62, ZNF823, ENSG00000223910, MTSS1, GSTA1, CHMP4C, BEST2, LEFTY1, TTC39C,
ENSG00000234193, ZNF414, SV2A, DYRK3, PLPP3, MIEF2, GRM1, AC026471.5, DUX4L18, MYO3B-AS1, EPM2A, S100A2, ENSG00000226976, SSTR3, AC009148.1, RNU5E-4P, KCND1, MAGOH, EEF1A1P25, MUC19, FOXC1, C6orf136, WASHC5-AS1, RNF227, MT-CO3,
NARF-AS2, ARHGAP44, AL022323.2, LDB2, FKBP4, LINC00467, LINC01562, AC108136.1, ARMC3, ENSG00000259962, MAPKAPK3, WIPF1, AFAP1L2, ADAMTSL1, SUN2, OPN3, AC023469.2, ENSG00000258665, LRRC1-DT, PARM1-AS1, GALE, CMBL, ENSG00000267265, RPUSD4, PANK1,
FMNL2, STK11, CNOT4, AC018521.7, IZUMO4, ENSG00000261832, AC019209.1, AC005944.1, ENSG00000279123, TMED8, AC125603.3, MRPS10P1, KIF12, F2R, CYSTM1, TRMT11, ENSG00000224854, LIN9, GNAI3, FHIP2A, TIAM1, AL590666.3, ANGPTL4, TTLL9, LOC105376654,
AL358473.1, MANEAL, TPM3P9, LINC01502, SLC23A2, RNU6-486P, DLAT, GXYLT1P5, AC090164.3, MYH7B, GNE, ZSWIM8, ZNF526, FTCD, ENSG00000226419, RPL22P19, CBFB, MIR205HG, ENSG00000279601, PEX39, LCDR, LOC105370921, RNU2-20P, ENSG00000237138, ENSG00000204685,
MLH1, NGRN, AL020996.3, NUDT9, LOC107985535, ENSG00000231747, RNU6-873P, LINC00114, KANK3, AL024474.2, ZNF280D, VNN3P, B9D2, GNB1-DT, TGIF1, AL139254.1, CAMKV, LINC01547, UBE3A, AC090971.1, LOC124901405, RGS22, UBE2Q2P1, SUGT1P4-STRA6LP, BNIP3P42,
IRAK4, ELP6, AC134508.1, RNU6-925P, PLIN1, TYK2, ZFP36L2, AKAP12, SIGIRR, PGM2, C4orf46, SULT1A1, RN7SK, TRGV5, COQ4, ALOX5, NCBP2L, MARCHF5, SYS1-DBNDD2, ENSG00000234521, KRABD2, HOXB-AS1, DHPS, SULF2, METRN,
ENSG00000231584, PHAF1, COPS5P2, ENSG00000239919, SAMD15, ENSG00000237298, TMEM45B, OSBPL3, MIR7845, ENSG00000239911, AL162394.1, LDHB, MS4A14, DHX36, AL035458.2, ZNF503-AS1, TRAJ30, MIR3143, AASS, AC023813.1, ENSG00000224001, EPCIP-AS1, ARMCX5, NVL, GSKIP,
NUP210, AL136115.1, SSC5D, RNU6-416P, RPL26L1-AS1, LOC102724877, NECAP1, AFTPH, POMGNT2, HECA, GALNT11, ZNF582-DT, ENSG00000254536, LANCL3, AKAP17A, ARF6, NDUFB8, CDK5, CCSER2, ENSG00000196661, YBEY, ENSG00000258754, ENSG00000255513, ENSG00000236318, SAXO5,
CDH7, DNAJC21, ENSG00000228639, MATCAP1, HEATR3, B3GALT5, VPS4B, YDJC, MPHOSPH10, RAB1A, BPIFB5P, ENSG00000255432, ERCC6, ENSG00000233183, PPARA, ENSG00000256210, PRDM4, RBM15-AS1, DES, AL138895.1, OSGEP, PKDREJ, PRPSAP1, IARS1, AC010320.4,
ENSG00000255992, AP001267.1, ENSG00000272086, EGFR-AS1, DGKQ, CUL7, RBM15, MTMR7, KLHL33, MUC1, EPHB4, ENSG00000269968, ZKSCAN5, ENSG00000227543, SLC1A3, AL132857.1, RN7SL782P, MLST8, ENSG00000280054, TRERF1, MICAL3, TRIM2, MRS2, ZNF22-AS1, ATP13A2,
H3C12, RN7SL393P, GNB3, ENSG00000259717, YWHAZ, CSTF3-DT, MTERF4, DEMA1, ENSG00000260488, ABCA6, ENSG00000232515, LINC02764, ENSG00000229388, SEC23IP, BRF2, DNAH6, ENSG00000225870, RNU4-84P, NTMT1, FAM135B, SUGT1-DT, P2RY11, GYG1, KRABD5, SULT2B1,
SNAI3, ENSG00000250603, ZNF366, CRB3, ZFP3-DT, AL034548.1, CMTM6, NCOA5, RNU6-430P, PSD3, ENSG00000154874, MISFA, SERTAD3, ENSG00000232273, ENSG00000279444, ENSG00000175170, ZNF610, SLC41A1, ERV3-1, CTSZ, RBBP9, PI3, FAM237A, CRYBA2, ACP6,
FEV, GTF2H5, GNAT1, ENSG00000278234, RPL21P18, USP16, TMEM200A, ENSG00000234685, PTPMT1, MIR3688-2, TMEM63A, DNAJA4, EIF1AXP2, DEPDC4, SPICE1, TXNDC11, ENSG00000270549, LINC01192, ENSG00000280046, ENSG00000280399, ENSG00000234174, METTL2A, CD99L2, FBXL18, PGAP3,
EMC6, RPL11, LARP7, IL19, APOO, AC080078.1, ZNF416, AC107220.1, ENSG00000224086, TTLL11, NRTN, DEPP1, LOC101927822, UBE2Q1, ENSG00000259354, AC092535.4, IRX5, DLGAP4, SLC35D1, AC097639.1, ENSG00000227758, LINC02615, H2BC27P, MIR3165, RN7SKP114,
CCDC59, NRBP1, ENSG00000255330, PHB1, JMJD7, ENSG00000249416, BLM, YAE1, RRAS2, ENSG00000277041, TCERG1L, ADAM29, FBXO42, AC097532.2, RN7SL684P, MTCO3P47, ETF1, TENT5A, RLIM, ENSG00000280403, NRAD1, ENSG00000202249, PPID, RBM17, ENSG00000258704,
GAL3ST4, RNU6-8, INHA, PWWP2A, RAB25, EML3, SLIT1, FXR2, ANAPC10, PITX1, BPTF, CHRNA1, HABP4, GNB4, HNF4G, LOC124906140, AC011747.2, AC010280.1, NUP93-DT, GLUL, ENSG00000236540, ENSG00000276784, ERP29, VLDLR-AS1, WDR5B-DT,
GRK3-AS1, HEY1, ENSG00000269961, SRFBP1, TP53BP1, ENSG00000261487, VWA5A, LINC02345, ST20, H2BC10, ENSG00000270876, AP003027.1, DBH, CYTH4, LINC01600, FERMT1, ANKRD42, ENSG00000279320, FRAT2, RPL30, MIR4256, C1orf159, RNU6-271P, MIR5707, CA5B,
DCUN1D3, TTC17, KMT5B, HTR7P1, ENSG00000228007, ENSG00000232202, ENSG00000272195, ADAMTS3, AC027763.2, AKNAD1, AC010761.1, LOC105370829, SLC22A13, UNC79, SPAAR, ENSG00000232298, LRRC7, CCND3, SCGB1D4, RNU1-58P, PRDM16-DT, SAPCD1, UBE2V1, AF111169.2, AC011773.1,
DEAF1, LINC01553, AC022007.1, AC011287.1, AC011284.1, LOC100128770, SPPL3, AP001330.4, TFPT, EHHADH, MFF, ENSG00000223847, P2RY12, ZNF738, PHLDB1, ENSG00000276107, PPP2R3B, TRABD2B, PGAM1, MAP3K9, AC015908.3, TAFA4, SCIRT, ACE2, RAB26,
ENSG00000215297, SUMO2P12, MIR4513, HOXA10-AS, CSDE1, CH25H, SLC46A3, LCAT, LOC100507053, LRRC20, CALM3, SLC38A4, ZRANB2-DT, ENSG00000224555, AP001880.2, GNB5, GAPDHP22, PIK3C2B, EEF1A1P42, MIR4783, ENSG00000268295, NME7, ENSG00000280893, ENSG00000226230, AC092168.1,
DEPDC5, IMPACT, VSX1, DDB2, ST13, SLC7A2, PCNX3, MMP28, BCOR, ZFC3H1, KLF4, LINC02848, ATP6V1FP1, AACS, CEACAM18, CDKN2A, ANKDD1A, ADGRE2, NOTCH2, LOC124904882, OR7E110P, LOC442497, SLC36A3, AL020994.1, AC092925.1,
ENSG00000245059, RNU6-826P, ENSG00000226644, UQCC2, POLR1E, ENSG00000266891, ECHDC3, LARS2, PRRT1B, ENSG00000279976, DPP8, SUGT1, NKX2-2, CREBRF, DLL4, OTUD6B-AS1, ENSG00000279879, VNN2, NAA15, AC026780.1, NRDC, MIR3659, SYT2, GBP5, ENSG00000280440,
PTH2R, DACH2, HADH, FMO3, TMEM65, APIP, AC012055.1, LINC01627, AC145124.1, GSPT2, ENSG00000266824, CPM, BCAP31, EXTL3, IDH3A, SLCO4C1, AL162741.1, EYA1, ARMC7, H3P42, ENTPD1-AS1, ZNF683, PHLDA1, ANK1, HMMR,
LOC100507250, SRP72, ENSG00000249779, CDK12, RNA5SP249, MYMX, TTC13, NDUFB9, CDKAL1, LNCMB1, PARGP1, ERC2, LMBR1L, AC100835.1, TCF7L2, RN7SL521P, TIMM17A, ENSG00000282501, ENSG00000241383, ZFP28, MB, LOC105371401, MTR, ANGPTL6, CASP8,
INSIG1-DT, GRAMD1A, OAT, MIR33A, CD6, SYT5, ENSG00000238139, DPP3, ERICH1, SLC39A5, KMO, ENSG00000258271, SCG5-AS1, FANCM, ENSG00000267583, RAB40C, ASF1A, GPR135, RAD51AP2, RN7SL654P, PLK2, KAT6A, ENSG00000249249, SRSF7, RAPGEF4,
MUC20, AL121672.3, LOC100420944, GLYATL2, DAP-DT, MAPDA, HOMER1, SNORA80B, UBXN4, PAXBP1, PDE4DIP, ENSG00000282885, SMG6, TBX20, ZCCHC7, AL359697.1, JAGN1, PLAG1, ENSG00000236409, AL162151.1, ARL13B, S100Z, ENSG00000255760, SRD5A3, ENSG00000265818,
RPL30P12, NPM3, IL20, ENSG00000223398, LOC644909, LOC124904695, RNA5SP122, CARD8, ENSG00000270578, TLX1NB, ENSG00000063587, PGBD2, ENSG00000253196, AP003555.1, ACAP2, SERPINF1, ABCB6, HCLS1, AC008759.2, HERPUD1, EARS2, RAB40B, LDAH, SLC2A12, AC007250.1,
IL10RB, STEAP2, ENSG00000250771, MIR3153, AL645941.3, ENSG00000223509, AC006441.3, JADE1, TCAM1P, KRT10, CAMK2G, NRG1, ENSG00000273049, XRN2, FXYD5, PGAP1, ENSG00000264070, ZNF674-AS1, CLEC12A, Z98752.4, AL133481.3, MRPL36, PRAM1, ENSG00000273004, PTPRE,
RAB5B, ENSG00000228903, ENSG00000281273, RPL10P9, AC013509.1, TENT5B, MCFD2, ENSG00000220154, RNU6-786P, ENSG00000279488, POLE4, MT-ND4, PRM3, RHEX, AC084125.1, CX3CL1, ENSG00000250522, SRP68, THTPA, SEMA3C, RAE1, ZFP30, AC006487.2, CPNE4, TRBV23-1,
IL1R2, AC020908.3, NCOA5LP, SNU13, RN7SKP52, HHEX, SLC39A13-AS1, PRKAG2-AS2, ENSG00000214003, ENSG00000227790, MZF1, AC023310.4, SLC20A2, FOXQ1, CYTH2, MRFAP1, SLC35D2, S100A10, CTNNA1-AS1, THAP12, RAP1GAP2-AS1, AL357140.2, HGH1, AP006219.1, RN7SL32P,
PCGF3-AS1, PIGO, PTPN18, RNA5SP72, CDH11, ENSG00000232422, ENSG00000262651, LINC00471, TMEM242, DYNLRB2, CIMAP3, ENSG00000251229, FAU, NOL9, TBXAS1, RPL17P48, SALL2, WASL-DT, AHR, OCRL, ENSG00000244627, CPNE9, RFX5-AS1, ENSG00000236612, OAZ3,
DPY19L2P3, MIR6759, SHCBP1, TRIM38, ZNF711, AC017083.1, ENSG00000250321, SPAG7, PCMTD2, FAM167A, AC020910.5, ENSG00000254079, OCM, ENPP1, KRABD4, AC007881.3, IGLV1-47, AZU1, MYLK4, LOC124904542, RNA5SP482, LINC02525, SLC16A4, BORCS5, ENSG00000256742,
AC005537.1, ENSG00000204872, ADGRE1, BLTP3B, GOLGA8B, STK3, ENSG00000260735, THBS1, FLYWCH1, XPO5, TTC23L-AS1, ACAD10, GUCA1B, ENSG00000226804, IFFO1, NOC2L, SH2B1, ENSG00000272297, LRRC37A6P, RAB2B, CDYL, LYST, ZBED3-AS1, CYP7A1, ENSG00000174840,
LINC01275, SF3A1, EMG1-1, GSX2, HSP90AA1, CENPM, LOC100421116, SUCLA2, ENSG00000279218, AC011840.2, BSN, ENSG00000120341, LINC02002, ARHGEF7, TPP2, RNU6-638P, FGF14, ENSG00000224128, TULP4, NR2C2, IFT22, RN7SKP158, AC008164.1, ZP2, TFG,
RAET1L, ZDHHC16, RIIAD1, GALNS, CGRRF1, CATSPERD, ENSG00000232654, POGLUT1, ABI3, PRKCI, DTWD1, ENSG00000163602, DIRC3, MAN2C1, MED28, CCPG1, DDN, AC007663.3, ENSG00000272502, GSTK1, LARGE1, LMF1, AL122034.1, PSMD13, NMNAT1,
LRRC17, DHX8, SLC36A4, ENSG00000279799, RPL35, LOC124900421, POLG, TRPC6P5, ENSG00000266149, FREM2, RN7SKP175, TPRKB, SMC1B, ENSG00000249238, TIMM10B, LDB3, WDR17, GLDN, PTBP1, KRT20, TBCA, EXOG, PIK3C2A, MTURN, TRAPPC5,
SNHG12, SERPINB2, WFDC21P, ENSG00000280306, C19orf73, CSTF1, ENSG00000223458, TMEM161A, LRRC27, MIS18BP1, RNU1-36P, SCARNA2, ZNF81, POMT1, SYNPO, POLA2, SLC22A11, YAP1, ZNF26, BRDT, KIAA0319, ENSG00000230183, EPS8, TMEM191C, ABHD6,
ENSG00000279394, AL138831.2, PLEKHA4, LINC00871, HYI-AS1, LINC01497, RNVU1-15, ZFAND2B, BTBD16, AC233280.1, THBS3, FBXO7, AIG1, SELENBP1, ENSG00000250716, DACT1, RAB3C, HOXD8, SMYD4, RN7SL28P, POMK, ALKBH1, AC073333.1, FABP1, AL353801.2,
NFATC1, MANF, TRMT1, ETV5, ZNF485, ENSG00000269473, AGFG1, SLC25A36, LHFPL6, GALNT7, ULK1, SELENOP, ASNSP3, SNORD35B, IGHJ4, GREB1L, NT5DC3, ENSG00000280365, ENSG00000212371, ZNF571, KDM3A, MRPS9-AS2, AC078962.2, MIR3195, SV2B,
ISX, ENSG00000164393, AC005625.1, ENSG00000223393, GTF2F1, FANCD2, ENSG00000215881, SEPHS1P6, DERL1, LINC02853, RNU7-70P, ENSG00000247228, WWC2, METTL26, SRP9, AL133396.2, UBE2E3, BTBD1, WNT11, EDF1, LOC124900329, LARP1B, VPS33A, TRMT10B, MAPK6,
VAT1, THUMPD3, RPL35AP10, PIGQ, MRPL22, SLC26A7, ZDHHC3, JAG1, CDNF, ARL15, AC010761.2, CASP9, CRTC1, TRBV21-1, AC063948.1, SAMMSON, WRN, AL360182.2, TENM1, PRIM1, GPR132, LOC124904116, PIK3CD-AS1, AC093512.1, ENSG00000280096,
TRIM56, ARFGEF1-DT, ZNF691, AL022323.5, MVK, THSD7A, SEC24D, SPC24, ADORA1, ENSG00000271077, ENSG00000237863, SPART-AS1, SYNE3-AS1, C5orf63, LINC01366, POC5, INKA1, ENSG00000126861, MBLAC2, LINC00845, AC103853.2, PHLDB2, MIR3913-1, SPG11, LMNB1,
AC092675.1, ZNF174, MYC, SLC25A43, CAPRIN1, LTA4H, ENSG00000252011, MXI1, ENSG00000228293, MIR4306, KCNIP2, CHL1, ST13P15, HOXA10-HOXA9, IL18BP, AC105046.1, ENSG00000249209, ENSG00000280473, ATP2B2, MT-CO1, RFTN1, TBC1D9B, AC107884.2, CHMP6, CSNK2A1,
FAM13C, SORT1, AZIN1, ENSG00000226965, ENSG00000279926, FGF14-AS2, USP1, LINC01300, RCAN2, ENSG00000214900, USP53, SPAG4, RBL1, ENSG00000168852, AC006238.1, WNT2B, IL17RA, ENSG00000235647, GOLGA8A, ENSG00000268266, NPIPB2, DCTN1, SRSF1, CPEB2-DT, ALG11,
CCNC, XIAP, ZNF438, AC106739.1, AC013403.2, C2CD3, SLC35E3, ERICH3, EPS15, AL078645.1, MIR4701, ZDHHC5, RANBP9, PIGL, ENSG00000278332, CD164, TUBG1, TRGV4, AC005920.1, AL592431.1, TCHP, C1QTNF5, CHODL, ZFPM2, ZNF300P1,
PFDN1, AAR2, SLC12A6, MEF2A, TMEM123-DT, ZSWIM8-AS1, POLK, MIR4439, AC080013.3, ENSG00000225650, RBM42, RAB17-DT, JMJD6, BTNL12P, ENSG00000270593, TXN, INTS6P1, LINC01511, AC074044.1, AC005544.2, PIGV, APEX2, RBPMS, HAGH, AL133553.1,
GTF3C5, ENSG00000196951, LETM1, AC010907.2, EREG, RIPOR1, SIGLEC14, KRT8P32, NAGS, ITGAM, FBXO33, SEC24A, OR52M1, C5orf22, ARHGEF38, AC093734.1, ARRDC2, IGLV3-22, CDCA8, ZNF263, NDUFS6, ENSG00000236333, NDC80, MRRF, CHMP2B,
CMTM7, IFT140, SPATA13-AS1, PELI2, CDC6, PANDAR, EIPR1, ENSG00000213560, RARA-AS1, AURKB, TGM5, ENSG00000226200, EPB41L1, SPATA4, MRC2, DNAJB4, ENSG00000255226, CEP57, CYC1, D2HGDH, GPR85, CLIP3, ENSG00000255669, SNORD38A, PCDHB13,
RN7SL181P, ENSG00000232445, SLC1A7, ENSG00000250424, ENSG00000245281, RAET1E-AS1, KL, NSD3, WSB2, MAP3K14, AC068057.1, RAB19, SRGAP1, EIF5, ENSG00000278983, MAP3K5, CXCL16, MIR6830, SLC28A1, FECH, KIAA2013, ENSG00000267699, ZNF429, ENSG00000271849, UBA1,
LOH12CR2, SCPEP1, AL162497.1, IL1RAPL2, MRPL14, ENSG00000275163, NUP88, SLC39A3, ZNF599, TRAF7, INPP5E, ZFR, AC074327.1, ZNF549, CCDC51, SSC4D, CBLL1, AC113418.1, CPSF4L, SLC25A28, AL451127.1, AL731575.1, PGD, SLC4A8, MICU2,
SRP14, ANO10, RPS15AP29, MUC4, DHFR, SLC7A5-AS1, SEL1L2, AL365181.3, AC117490.2, TSNAX, ENSG00000263252, SLC25A48, ZNF75D, RNA5SP364, ENSG00000267446, RWDD1, FXYD2, RPL23AP61, AC026458.2, MAU2, MATN3, SNORD32A, LINC01322, ATXN2, ZNF830,
PGRMC1, EOLA1, AP002770.1, LOC105374655, RBM6, UBE2L3, SERP1, ENSG00000279262, C1orf216, CTDSPL, RNU6-89P, PRAMEF20, PDE9A-AS1, TSPAN15, HSPG2, C1QTNF3, STAG3L4, SNORD96B, AC100793.2, ENSG00000230530, BTAF1, LOC105375903, CCDC116, ZNF692-DT, UCA1,
MSX1, ISM1, ZNF440, NSMCE4A, NBEAL1, ENSG00000283064, EI24, MYOM3, ENSG00000213076, MT-TT, ARHGAP44-AS1, UBE2D3, SOAT2, TFDP1, CTR9, AC005906.2, IL1RAP, ENSG00000279946, BEX3, ANO8, ZNF346, ENSG00000267750, ENSG00000213514, AC022509.4, KIAA0586,
MIR615, TMEM160, NADK, LINC02868, TMEM216, ENSG00000230124, AC106864.1, AL360268.1, GHET1, ATAD2, MARF1, TRMT61A, ENSG00000235042, DENND1B, NEUROD6, ERMARD, BEST3, AC005256.1, LINC00968, ZNF816-ZNF321P, HNRNPUL2-BSCL2, LOC124900192, DCAF17, IGLV10-54, ENSG00000255105,
TNRC6C-AS1, LRRC3C, ENSG00000184068, TMEM86A, U91324.1, GMPPA, TERLR1, PKIB, SNHG15, AC113398.2, MAP3K10, AC135012.2, PRR7, VPS9D1-AS1, LOC124900430, ENSG00000279409, NAGPA, ABCC13, NUP62CL, LHX2, RN7SL359P, ENSG00000238290, PADI2, SULT1C5P, ENSG00000237645,
TENT5C, MERTK, ARFGAP3, AC112219.2, COXFA4L3, LOC100419641, LOC107986453, SLC17A5, LOC105370947, INMT, NR2F2-AS1, ZNF589, LOC105374910, SH3BP5L, FAM86EP, POLR1C, KERA, HPD, LINC00112, ENSG00000227383, TMEM81, CHRNE, UBE2Q2P13, LINC01143, DHX37,
NOL7, FAF2, SLC35A2, NCDN, ALG9, CYP2B6, MCTS1, ENSG00000250222, SSPN-AS1, ENSG00000267001, ZNF304, ARHGAP6, NR1D2, HAUS3, JAKMIP1, UNC93A, H4C9, AC023442.3, ENSG00000227910, AC026471.1, ENSG00000225192, UTP20, TTYH3, NFATC2IP, ZNF880,
CCDC24, SEC14L4, ENSG00000235013, LINC01910, ENSG00000258923, SEC63, VPS39, RNU6-856P, SLAMF8, FAM120B, ENSG00000225712, FBXW5, RINL, AL353771.1, ATL3, DNAH11, TMEM131L, PRODH2, LAMC3, LIPG, TFB2M, AC097381.3, PITRM1-AS1, ENSG00000280357, ENSG00000259545,
LINC02210, PSIP1, QTRT1, AC009570.1, AC068724.1, ENSG00000275646, RNU6-918P, ENSG00000254747, LHFPL3, PGAM5, ENSG00000259273, PCOLCE, CLDN2, ENSG00000236018, AC132825.3, GSK3A, SBK2, AP001496.1, FNIP2, RNU6-1329P, EEF1B2, CNFN, SPINT3, ALDH4A1, AP1M2,
AC005726.1, ENSG00000279992, ZNF710-AS1, IK, TTLL6, HSD11B1, ENSG00000231471, ENSG00000255819, GPR37L1, DUS3L, XRRA1, ENSG00000280187, RPUSD2, PTCD2, ANTXR2, AL358072.1, DYNLL2-DT, TTYH2, TTBK2, NPHP4, MTCYBP45, PIM3, IFT38, RPS29P14, AP5M1,
ENSG00000223485, PPP1R3C, HDGF, BMPR1B, SNORD26, SLCO4A1-AS1, AC006504.1, MZT2B, MIR490, SF3B1, SRRM4, RETREG3, SOWAHC, IL6, LOC102723834, PTAFR, BID, SLC10A4, KCNE3, MAOA, FOXD2, NCAM2, RPL21P40, DPY19L2P4, AC105429.1,
BRINP1, LRP8, UBOX5, ACP5, LOC124900431, TGFA, MIF4GD-DT, SNORD14B, ENSG00000206090, ZNF764, CWC27, AC009097.3, BRINP2, SEC23B, VAMP8, EPHA1, SLC27A3, MRPL4, KCNK4-CATSPERZ, MSANTD3, LEPROT, ARNT, AP003031.1, DOK1, ENSG00000248236,
ENSG00000271855, TCL1A, NUTM2B-AS1, ZCCHC9, CLBA1, TEX35, COL14A1, CAP1P2, AL132712.1, ENSG00000264488, LMO7-AS1, ENSG00000259363, PIGP, BCLAF1, LRP12, NETO1, AL049874.3, ENSG00000264813, ABHD17B, PHF13, RPS15AP22, ZNF761, BICDL2, AUTS2, PEMT,
ENSG00000224988, UBFD1, LURAP1L-AS1, KIF3A, ENSG00000243402, RNU6-240P, SAP30L-AS1, ENSG00000249069, ZMYM2, NUMA1-AS1, RN7SL741P, AF131216.4, SIAH3, HTT-AS, EFCAB7, MAFTRR, ENSG00000206145, AL136309.4, LINC00466, RPSAP31, ENSG00000251108, LINC01121, PTTG1, ENSG00000255354, IQGAP1,
PRSS53, SYNJ1, SETD1A, CKAP2L, ENSG00000278922, RPL10A, AC004895.1, ESD, RBM5, ENSG00000228848, ST3GAL5, ENSG00000243385, CAMK2B, ENSG00000279504, ARHGDIA, PDLIM2, ZNF79, AC118755.2, NPIPB15, MIR607, ZNF217, HOXA5, CCNO, AC009831.1, ELMOD2,
CERK, MYDGF, DUSP7, ENSG00000141858, MIEN1, MDM2, ENSG00000277967, SLC4A8-AS1, ENSG00000224162, SUN5, SESN2, ENSG00000228215, ENSG00000270761, AC145285.3, ENSG00000277583, HOXB6, CACNA2D3-AS1, CBLB, AC011450.1, RPL6P24, ENSG00000272663, SLC37A3, ENSG00000260101, ATP5F1E, E2F6,
MUC15, CHAC2, LURAP1, TUBGCP6, ZNF800, CMTR1, TBP, ENSG00000252284, ENSG00000144455, ENSG00000224460, AC013394.1, GNG11, AVPR1A, RPSAP1, ZC3H4, RAB33A, NOP53, BDH1, ENSG00000281808, ENSG00000255141, OGFR, GPER1, FRRS1L, AC023794.5, PARVA,
DNAAF4-CCPG1, AL020997.2, LINC00620, ENSG00000283411, LINC01779, NTM, RNU4-59P, VPS9D1, PRUNE2, MEGF8, CXXC1, ENSG00000180385, FRMD1, ENSG00000250929, SYNE2, CABCOCO1, ENSG00000228801, RNU6-1028P, RNU6-1236P, RPL8P2, MSL1, VPS13C, PIGW, CEP70, NOXA1,
NGFR-AS1, ENSG00000255299, GLIS2, EXOC1, TMPRSS15, ZNF782, LOC101927608, PON1, AC110769.2, AC025754.1, NFU1, AC018832.1, ENSG00000280167, JRKL, MYB, IL6ST, PDXP, LOC105378482, DENND4B, CNOT9, BMP3, FAM135A, ENSG00000254678, MICAL2, TMEM74,
AC092611.3, ENSG00000272969, LENG1, ENSG00000258653, KCNN3, FSD2, LOC124904580, DNAAF5, LSM14B, HYCC1, NREP, TADA3, SLC16A6, ELMO3, KCNH2, RNU6-244P, AP001432.1, TRAJ23, MRPS30, FKBP15, ENSG00000265907, RNVU1-28, PGC, TM4SF19, ENSG00000248461,
MAP1LC3B2, NOP2, LSR, FAM76A, PRORP, TNNI3, RABL6, SATB2, DAND5, ENSG00000231102, ENSG00000224167, GPRIN3, TRIM69, RPL22, SYT7, PA2G4, MIR3155A, RPL17P27, SORBS2-AS1, FXNP2, SOX9, LINC00885, PRSS35, FEM1B, CFAP69,
AC096642.1, AL133343.1, MIR548AB, SEH1L, MIR5588, MIMS2, ENSG00000279117, NDUFB6, PCSK5, AC104187.1, PRDX6, LOC105371856, TOE1, U2AF2, NINJ2, LOC124900429, EPHB2, CLEC2B, AC087388.1, ENSG00000239524, CMPK1, ETV3, KLHDC4, LINC00926, BASP1-AS1,
MICU3, AMACR, MCM7, ZNF547, CUL5, AC020931.1, AC025822.2, PSD4, ENSG00000225787, LINC01619, VPS36, SLC5A9, P4HA3-AS1, WDR19, RNU6-334P, LCEP1, ENSG00000254713, COL4A6, LRP11, AC147067.1, MID1IP1, ENSG00000261416, AC073842.2, ENSG00000267173, BRME1,
EPHB6, PPP1R18, ENSG00000238242, DYRK4, TMEM116, KRTAP3-1, ENSG00000224830, IGF2BP2-AS1, C18orf32, UTRN, AC007375.3, GAREM1, ANKIB1, ABHD15, AC245014.3, GALNT14, ENSG00000222448, SULT4A1, RNU6-1306P, ARV1, AC073288.1, C19orf38, PDIK1L, SCAMP5, SP3,
GADD45B, SYT1, LTC4S, MYO10, PCOLCE2, ZSWIM5, ACTN3, LINC01506, EIF2S3, GGACT, ATMIN, ENSG00000253821, AC010883.1, LOC101927413, TGIF2, PLA2G12A, LBR, TWF2, SCG2, COL22A1, CELF2, AC069503.1, KCNK1, EIF4E3, CYP4F3,
HAS2, LIPT2-AS1, RPS3AP7, ZNF3, LOC124900179, GFI1, ENSG00000235924, TMEM198, AMY2B, ENSG00000255085, NUP155, FSD1, CDC5L, SEMA3G, PPP1R3F, AC022613.2, TRIM46, FLT1, ENSG00000229949, ENSG00000279025, REX1BD, SENP3, LINC02071, LAMTOR5, CLLU1-AS1,
TSPAN14, TMEM42, ENSG00000234699, ENSG00000226767, AMER1, ENSG00000272002, DIAPH1-AS1, C12orf43, LOC119746555, ID2, ENSG00000159216, CGB1, ENSG00000258125, SLC5A6, LOC100422334, ENSG00000279407, AGER, OLA1, ABCD1, PISRT1, RPL26P25, ENSG00000238123, ENSG00000253669, HUNK, AP006623.1,
RPL26L1, ENSG00000254884, ENSG00000179031, AL359551.1, TSNARE1, CHRNA10, BSDC1, ENSG00000226819, SYN1, CDC42, RNU7-82P, ZC3H10, RN7SKP253, TRPC1, NRXN1, ENSG00000244239, SKP2, C8orf76, ENSG00000249112, WRAP73, ENSG00000237259, APBA1, SNORA58B, MIER2, AC007993.2,
CCNE2, IDH3B, AL592402.1, FIGNL1, RIN3, TPBG, MDM4, PRDM1, ENSG00000237959, ZMAT2, RNU5E-6P, IL31, ANXA9, ENSG00000250105, COPS8, ERBB3, MED29, CYBA, GAPDHP47, ABCC5, AC131212.1, ZC3H12D, ENSG00000163156, INF2, VDAC3,
SEZ6, LMX1B-DT, ENSG00000276087, RHOBTB1, ENSG00000259983, GRIP1, AC005609.5, CYP24A1, ENSG00000271857, ADIRF, NCKAP1, ORC6, LRATD2, ENSG00000257545, ABAT, IL34, RNF103-CHMP3, ENSG00000271238, SMG1P5, AL133297.1, PRANCR, ENSG00000223475, LINC02724, AC034206.1, VRK1,
RNF8, USP3-AS1, CHIC2, ENSG00000241535, RYK, MIR4734, FZD1, ENSG00000233854, HCCAT5, ORC3, ADCK2, LOC101929536, LOC124900448, TCP11, RPL13, C5orf47, RPH3A, CSNK1G3, RN7SL851P, ENSG00000165121, AC118653.1, AL353622.2, AC087521.3, SNORD42A, PPP4C,
GLP2R, TRAV14DV4, MDP1, RN7SL240P, MEX3B, SYP-AS1, GIT1, NOAZFP, FGF9, SASS6, ENSG00000250339, SPATA6, SHISA4, ZNF831, ZNF837, MMP8, JARID2-AS1, ADARB1, RPL23AP89, MTX2, UTS2, MIR301B, UBE2A, AC092620.2, IER3,
DLG3-AS1, SP140L, NSFL1C, ENSG00000236008, GAS2, ENSG00000280571, CHML, PTAR1, EVI2A, HPS6, CC2D1A, ABCF2, DDX19B, ENSG00000259098, STARD10, SIM2, SNX13, DNAJC7, TMEM210, HMSD, NIPAL1, NFKBIB, AP001267.4, NUP35, NFE4,
RPS3P6, GDI2, AC099329.1, IL16, UGT2B28, MIR223HG, RNU6-777P, UFSP2, LINC01537, ARGLU1, STPG3-AS1, ENSG00000223612, TSEN15, NLRP12, LOC124900383, PLGRKT, LINC00365, TMEM169, ENSG00000260742, HLCS, DNAJC17, RBM19, AC008652.1, ZSWIM4, LOC105375878,
ENSG00000188223, KMT2C, AC010319.5, AC099508.1, SLC39A14, RPL10P12, ENSG00000279370, BTBD8, SNORA10, ENSG00000233038, ENSG00000231516, GZMA, TMEM273, AC136475.5, ENSG00000269403, MRPS14, ENSG00000219222, TPBGL, SLC20A1, LRPAP1, RTF2, TRD-AS1, ENSG00000275559, QRICH1, RN7SL299P,
MIR4300HG, HECW2-AS1, NPM1, UTP23, LOC124903094, TCERG1, EPHA7, ENSG00000258290, NSF, CD200, ADAMTSL4, ENSG00000272459, ERCC6L2, MMADHC-DT, ENSG00000235663, AC008897.2, AL139230.1, ZNF165, SLC35A3, SIX3-AS1, OR9I1, IL18, SNORD27, SEPTIN12, JMJD7-PLA2G4B,
NAALADL2-AS3, DDX19A, ENSG00000258590, SLC6A12, AC090587.2, CTNNB1, PANK1-AS1, AC067960.1, LINC00607, ENSG00000283251, LINC02410, ZAR1L, VSTM2A, AGFG2, NUBP1, ALYREF, TMPPE, ZBTB8B, MYLIP, RPSAP55, NDUFV1-DT, ZNF407, ENSG00000268230, ENSG00000283332, BCAT1,
NAA60, LINC02099, AUH, RBMXL1, SLC5A5, RTN3, NOP16, SAP30, ISCU, ZNF687, AC004241.4, TAF11, DNAJA3, ENSG00000227775, MIR6781, PSKH1, FASN, RNY3, ELOVL2, ATP1A4, RNU6-485P, AC135048.3, SEPTIN4-AS1, TNFSF14, KCNJ1,
AC023421.2, C4orf50, MUC12, VWA8-AS1, SKAP1, CAD, LOC112267977, RN7SL837P, LAIR1, MIR3124, IRF6, ENSG00000280129, KIRREL3-AS3, STAT5A, LINC01448, OLFML2A, AP001062.2, BOD1L1, PEX10, ZBTB48, BLOC1S6, ENSG00000250488, ENSG00000280062, LINC01833, APOH,
ASH1L, PROSER2, MIR34C, AC090912.1, AL035427.1, AC118755.1, TAX1BP3, CISTR, AC010463.2, ENSG00000273701, CYP2R1, MIR518A1, GTSE1, RABGGTB, SNRPE, AC131210.1, SDHAF2, LINC02476, FGFRL1, ZNF441, ENSG00000235635, CLVS1, BAIAP2L2, ELMO2, ENSG00000229862

Factor: KDM1A (lysine demethylase 1A)
